Organism: Sus scrofa
Source: Gene Ontology annotations
Aspect: biological process
Evidence codes: IEA electronic annotation

Genes annotated directly (1):
- FUOM (fucose mutarotase): involved in, IEA

Further genes annotated to more specific terms (89):
A0A286ZJJ9, A0A287AHT6, A0A8W4FJQ9, ADPGK, AKR1A1, AKR1B1, ALDOA, APOD, BRAT1, CBR2, CHST1, CHST15, CRTC2, CRY1, DCXR, ENO3, FBN1, FBN2, FBN3, FBP1, FBP2, FGGY, FPGT, FUCA1, FUCA2,
G6PC1, G6PC2, G6PC3, G6PD, GALE, GALK1, GALK2, GALM, GALT, GAPDH, GAPDHS, GDPGP1, GLB1, GLB1L, GLB1L3, GOT1, GPI, GSTO1, GSTO2, GULO, H6PD, HK1, HK2, HK3, HKDC1,
I3LVS2, KCNJ11, KCNQ1, KHK, LRP5, MAN2A1, MAN2A2, MAN2B1, MAN2B2, MAN2C1, MDH2, MPI, OAS1, OTOG, OTOGL, PC, PCK1, PCK2, PFKL, PFKM, PFKP, PGAM1, PGK1, PGK2, PKM,
PMM1, PPARGC1A, RBKS, RBP4, RGN, RPIA, SLC25A13, SLC37A4, SORD, TFAP2B, TKFC, TPI1, UXS1, XYLB

GO term: monosaccharide metabolic process
The chemical reactions and pathways involving monosaccharides, the simplest carbohydrates. They are polyhydric alcohols containing either an aldehyde or a keto group and between three to ten or more carbon atoms. They form the constitutional repeating units of oligo- and polysaccharides.
Identifier: GO:0005996
Synonyms: monosaccharide metabolism
Parent terms: is a carbohydrate metabolic process; is a small molecule metabolic process
Child terms with annotated genes: hexose metabolic process (76); pentose metabolic process (9); L-ascorbic acid metabolic process (6); monosaccharide biosynthetic process (27); monosaccharide catabolic process (24)
